Clouston syndrome
Homo sapiens, DISEASES (Jensen lab), knowledge channel; confidence from 1 to 5

An ectodermal dysplasia that is characterized by abnormalities of the hair, nails, and skin, with the teeth and sweat glands being unaffected and that has material basis in heterozygous mutation in the GJB6 gene, which encodes connexin-30, on chromosome 13q12.

Identifier: DOID:14693
Synonyms: autosomal dominant hidrotic ectodermal dysplasia; Clouston's hidrotic ectodermal dysplasia; Clouston's syndrome; Clouston Hidrotic Ectodermal Dysplasia; ECTD2; ECTODERMAL DYSPLASIA 2, CLOUSTON TYPE
Parent terms: is a autosomal dominant disease; is a ectodermal dysplasia

Genes annotated directly (1):
- GJB6 (gap junction protein beta 6): confidence 5, MedlinePlus
